# increased IgG3 level

Organism: Mus musculus
Source: Mouse Genome Informatics, Mammalian Phenotype annotations of single-gene genotypes

greater than normal immunoglobulin class G3 level

Genes whose perturbation gives this phenotype (36):
- Abcb1a (ATP-binding cassette, sub-family B member 1A): Abcb1a<tm1Bor>/Abcb1a<tm1Bor> PMID:9820555
- Birc3 (baculoviral IAP repeat-containing 3): Birc3<tm1Jda>/Birc3<tm1Jda> PMID:21048983
- Cd1d1 (CD1d1 antigen): Cd1d1<tm1Luc>/Cd1d1<tm1Luc> PMID:12902521
- Cd209b (CD209b antigen): Cd209b<tm1.1Cfg>/Cd209b<tm1.1Cfg> PMID:23118208
- Cd40 (CD40 antigen): Cd40<tm1Arah>/Cd40<tm1Arah> PMID:11418692
- Cd81 (CD81 antigen): Cd81<tm1Geha>/Cd81<tm1Geha> PMID:9380722
- Ch25h (cholesterol 25-hydroxylase): Ch25h<tm1Rus>/Ch25h<tm1Rus> PMID:19805370
- Clec4a2 (C-type lectin domain family 4, member a2): Clec4a2<tm1.1Cfg>/Clec4a2<tm1.1Cfg> PMID:23118208; Clec4a2<tm1Yiw>/Clec4a2<tm1Yiw> PMID:18204462
- Dlk1 (delta like non-canonical Notch ligand 1): Dlk1<tm1Srba>/Dlk1<tm1Srba> PMID:18513163
- Dok3 (docking protein 3): Dok3<tm1Kplm>/Dok3<tm1Kplm> PMID:17363732
- Esr1 (estrogen receptor 1 (alpha)): Esr1<tm1Ksk>/Esr1<tm1Ksk> PMID:14745006
- Fas (Fas cell surface death receptor): Fas<tm1Osa>/Fas<tm1Osa> PMID:8700897; Fas<lpr>/Fas<lpr> PMID:11737079
- Fcgr2b (Fc receptor, IgG, low affinity IIb): Fcgr2b<tm1Ttk>/Fcgr2b<tm1Ttk> PMID:8552190; Fcgr2b<tm1Kgcs>/Fcgr2b<+> PMID:23109709
- Fcmr (Fc fragment of IgM receptor): Fcmr<tm1Ohno>/Fcmr<tm1Ohno> PMID:22984178
- Gapt (Grb2-binding adaptor, transmembrane): Gapt<tm1.1Wz>/Gapt<tm1.1Wz> PMID:18559951
- Gm40600 (predicted gene, 40600): Gm40600<em1Cya>/Gm40600<em1Cya> PMID:33987830
- Icos (inducible T cell co-stimulator): Icos<tm1Shr>/Icos<tm1Shr> PMID:11343122
- Ifit2 (interferon-induced protein with tetratricopeptide repeats 2): Ifit2<tm1.1Ebsb>/Ifit2<tm1.1Ebsb> PMID:26263558
- Igh (immunoglobulin heavy chain complex): Igh<tm1.1Hws>/Igh<tm1.1Hws> PMID:19050258
- Ighm (immunoglobulin heavy constant mu): Ighm<tm1Che>/Ighm<tm1Che> PMID:9590224; Ighm<tm1Msn>/Ighm<tm1Msn> PMID:9707605
- Il13ra1 (interleukin 13 receptor, alpha 1): Il13ra1<tm1Twy>/Y PMID:18066066
- Lck (lck proto-oncogene, Src family tyrosine kinase): Lck<tm1Mak>/Lck<tm1Mak> PMID:1579166
- Lgals2 (lectin, galactose-binding, soluble 2): Lgals2<tm1.1Cfg>/Lgals2<tm1.1Cfg> PMID:23118208
- Mbl1 (mannose-binding lectin (protein A) 1): Mbl1<tm1Rala>/Mbl1<tm1Rala> PMID:17404294
- Niban3 (niban apoptosis regulator 3): Niban3<tm1Jyw>/Niban3<tm1Jyw> PMID:31412363
- Pdcd1 (programmed cell death 1): Pdcd1<tm1Hon>/Pdcd1<tm1Hon> PMID:9796923
- Pip4k2c (phosphatidylinositol-5-phosphate 4-kinase, type II, gamma): Pip4k2c<tm1b(KOMP)Wtsi>/Pip4k2c<tm1b(KOMP)Wtsi> PMID:27313209
- Pld4 (phospholipase D family member 4): Pld4<thss>/Pld4<thss> PMID:30679154
- Ptpn22 (protein tyrosine phosphatase, non-receptor type 22 (lymphoid)): Ptpn22<tm1.1Kas>/Ptpn22<tm1.1Kas> PMID:21841778; Ptpn22<tm1.1Draw>/Ptpn22<tm1.1Draw> PMID:23619366
- Rgs13 (regulator of G-protein signaling 13): Rgs13<tm1.1Jhk>/Rgs13<tm1.1Jhk> PMID:23533672
- Samsn1 (SAM domain, SH3 domain and nuclear localization signals, 1): Samsn1<tm1Xyw>/Samsn1<tm1Xyw> PMID:19923443
- Sh2b2 (SH2B adaptor protein 2): Sh2b2<tm1Yeb>/Sh2b2<tm1Yeb> PMID:14993264
- Tnfrsf21 (tumor necrosis factor receptor superfamily, member 21): Tnfrsf21<tm1Ddy>/Tnfrsf21<tm1Ddy> PMID:12515813
- Tnip1 (TNFAIP3 interacting protein 1): Tnip1<tm1.1Pcoh>/Tnip1<tm1.1Pcoh> PMID:21606507
- Tyrobp (TYRO protein tyrosine kinase binding protein): Tyrobp<tm1Ttk>/Tyrobp<tm1Ttk> PMID:21727189
- Zc3h12a (zinc finger CCCH type containing 12A): Zc3h12a<tm1Aki>/Zc3h12a<tm1Aki> PMID:19322177

Identifier: MP:0008502
Parent terms: is a increased IgG level; is a abnormal IgG3 level
